Organism: Homo sapiens
Source: Harmonizome dataset DisGeNET Gene-Disease Associations
Set type: disease
Association: gene-disease associations curated from genetic association studies
Measurement: genetic association by data aggregation from genome-wide association and other genetic association studies

Genes (1088):
LAMTOR1, GPRC5C, MYDGF, CTSD, CDCA7L, NOL6, LGR6, CD69, SERINC3, CFH, TSSK3, YBX1, UBE2F, AHI1, USO1, CASP3, VPS37C, PDZD8, LRRFIP1, IL2RG, ETS2, LTA4H, C1QL1, CLDN5, ATP6V1E1,
MICA, EEF1E1, PRRC2A, SART3, AAGAB, TREX1, CDKN1A, MKRN3, ITGB2, PCBD1, CSTB, CHRNA4, ARTN, PRKCA, TSC2, PSMD9, KLKB1, TCF3, COMMD3, PDGFB, RORC, STX2, BATF2, SLC11A1, CALM3,
VIPR1, SOCS3, CD163, DEFB103A, NBN, RCC1, IGF1, GAB2, LTB4R, HTATIP2, APC, MAPK3, OCLN, SLPI, HSD17B10, PPARD, CCL28, ITGAE, FOXP3, GPR42, KRAS, SERINC5, IGF2, CC2D1A, MAPK14,
TTF1, CD247, RCL1, GLI3, SKIC2, PNPLA3, ANKRD30A, ETS1, AKR1C4, RCC1L, ZNF90, EIF5A, GAD1, IL1RN, LYZ, CLDN2, FGF21, HIVEP2, TCF7L2, STING1, TNFRSF1B, POMC, RETNLB, PINX1, WNT5A,
PPARA, BRS3, OAS3, FCER2, AGER, EXTL3, CBS, GLI2, TFRC, OR10A4, SMUG1, APOBEC3B, RALGDS, SUB1, LPIN1, KIR2DS1, IL6ST, SLC26A8, MDM2, IL27, CX3CR1, TUBA1B, MCM7, SCYL1, CCNB1,
TPI1, TRAF6, HLA-DOB, TNF, CDKN2C, TBK1, AGRP, DCAF1, RUMY2, DCK, CTLA4, BCL6, REG1A, OXTR, UBA2, NFKBIA, NCBP2, DLG4, IFNL3, MEN1, JUNB, ODAM, SFTPD, E2F1, CST3,
STAT1, FDXR, TMC4, F11, CUX1, PAK3, LRRC59, APLNR, BID, CRH, JUND, ARG1, ACTB, PPIA, TAP1, SLC12A9, RUNX1T1, CHN2, NRSN1, LOC105379528, LBP, CCL11, MAP6, DKK3, B2M,
CLEC18B, CISH, PTPN5, ASPA, ADAMTS13, F13A1, PVALB, IL22, LOC102723407, CHAT, CCL4L2, LMX1A, LCN2, TYR, SPDYA, KIR2DL3, CD27, CCL3L3, CD44, HIF1A, POU2F1, PVR, CDKN2B, TPX2, FOSB,
IL19, FLT1, GZMA, ITGAL, PDGFA, GLB1, EXT1, SH3RF3, CDK5R1, DHPS, CYP3A5, TMPRSS11D, MUC7, GOT2, ZNF395, PSMD8, CIMAP2, GPSM3, PPARG, CCL1, ITPR3, CRHR2, PSORS1C1, ART1, RGPD2,
PTBP1, CREM, CD300E, LTB, SRL, DEFB104A, CSF2, NRGN, RGCC, MAPK9, ASPM, NDUFS4, DEFB103B, POLE3, HCG22, TLR1, PRDX3, CXCR2, MIP, CAT, SRY, CYP3A4, MMP9, ICAM2, SOD2,
PHGDH, CALM1, KLRG1, IL7, CAV3, MS4A1, PRKCB, KIR2DL2, SEMA4D, EMP1, SLC26A7, APOBEC3F, FUT2, ATF6B, POLR3E, VEGFC, SPP1, TAF8, TBC1D1, A1BG, LGALS3BP, PROM1, KIR3DS1, GRIN2B, TMED2,
GPRC6A, TRPM6, FGF2, TIMD4, GUSB, IL1R1, LEP, HERC5, UBE2B, AKNAD1, BCL11B, ESPL1, PKM, IL36G, G6PD, HEXIM1, CYP7B1, CNTN2, APOBEC3G, CDSN, XYLT2, PRF1, ST14, PIK3R1, DEK,
KIR2DS4, NCAM1, GORASP1, FCGR2C, FRMPD1, RTL1, HSPG2, HBB, ROPN1L, CREBBP, IL2, IL17D, EMD, TFPI2, PARP1, IL1A, NR3C1, ABCC2, LAS1L, APOE, RPS6KA2, NUFIP2, MYC, AGFG2, SND1,
ITIH4, PDCD1LG2, RNASE1, MRC1, WNT3, CDX2, DSE, ZC3H12D, PTBP2, UNG, XPO1, NR4A3, VAV2, IFNA1, EDNRA, TLR2, PRMT6, TNFRSF4, ITGAM, LDLR, PTPA, PTPRC, POLR1H, RPE65, MRPL28,
GPR15, ACSM1, B3GAT1, CD9, POGLUT2, CAMKMT, CXCL10, TAP2, NKX2-1, FAM229A, DEFB4B, MKI67, NCR1, TLR6, AKT2, FASLG, TSG101, ICAM3, EMB, HRAS, MOS, CXCL12, IPO7, SIM2, SLC27A5,
CYP21A2, CAP1, RHOH, F10, SLC9A6, AKR1A1, ABCB1, CCN6, SMARCB1, FZD4, NCKIPSD, ZBTB7C, DEFB1, CCL4L1, FCGR3B, TP63, HEY2, ERVW-1, ACOT1, CCL2, FCGR3A, IL6R, CREB1, ZAP70, CDK9,
CUX2, TLR7, NFATC2, RNF34, FBL, ESR1, RNASEL, AKR7A2, QTRT1, RNF7, SERPINB6, TBC1D9, VPS4A, SIGLEC7, KIR3DL1, KIAA1549L, CD209, DNAJC18, CDKN1B, EPHB2, NUP153, CDH13, CXCL8, CD38, TCF19,
BECN1, GNLY, DDX39B, TAT, TAAR2, HMOX1, NCAPG2, TREM1, FABP2, ITPA, CCL20, HARS1, CKAP4, NEDD9, ADAMTSL2, FKBPL, CYP2A6, RBP4, CD1D, PBX1, HSP90AA1, SLC9A9, GATA4, MOB1B, CBFA2T2,
IL33R, LRMDA, CDKN2D, GEM, IL7R, ABCB6, GLS, PIK3R2, CNP, TTR, FGF1, SOCS1, POU2F2, MAPKAPK2, SLC25A21, MAP3K20, BCL2, PDPN, IL6, PPIG, THBS1, C4orf17, BICRA, MLANA, CD72,
NXF1, CSF3, PCSK9, C6orf47, PELI1, FUS, SARDH, GRAP2, MCM8, FKBP5, ZNRD2, NBEA, MUC4, ATRAID, ZNF354C, AKT1, AIRE, ARHGEF7, CYP2D6, CACUL1, ACKR3, IL23R, IGFBP7, FCGR1A, CCBE1,
KRT20, S100A9, GRM8, SPIN1, UBASH3B, PLG, PLD5, FLOT1, IL37, DEFB4A, TEAD1, GPT, TIMELESS, TLR4, PCNT, RPS15, APOA1, ABHD16A, A1CF, CD226, RNF39, PRB2, CBL, KHSRP, ATAT1,
FCGR2A, CD19, SLC12A3, DMD, MBL2, FLT4, PDLIM7, COX8A, PRDM6, MAP2, ACAT1, CD63, APOBEC3C, USF1, SLC16A10, CD207, TLR8, FLNA, CLEC9A, SULT2A1, LAIR1, TIAM1, CD4, IFNG, NLRP3,
KLRB1, IFNL4, KHDRBS1, CHRM3, MTOR, CPSF6, MGMT, APOA5, DDX39A, SLFN11, CCL4, PTK2B, UGCG, PLN, CD274, TRIM31, SARS1, MAPK8, MYD88, IFNA14, MOV10, FPR2, HLA-DRB1, BCL10, NR1I3,
CCL19, RAPH1, NXT1, LPAR2, PIK3C2A, PAK2, GTF2H3, MUC1, PECAM1, SYT1, PGPEP1, EBP, HNRNPA1, UGT1A1, WAS, MT1E, HLA-B, YWHAE, DEFA5, EIF2AK2, NR2F1, CADPS, PPP1R12C, APOC3, IL23A,
DNAJC27, SLC6A4, CD40LG, MT-CO2, ARHGEF5, CCR4, NCOA6, ADA, BACE1, RETN, IL13RA2, MAGI1, S100B, SPEN, ZBTB16, FKBP4, NTM, ALK, NES, XRCC1, RTEL1, CUL5, KCNK3, CUL4A, XIAP,
PTPN23, SFTPB, ANOS1, OAS1, CXCR5, TRIM5, SORT1, GPRC5D, SEC14L2, CCL18, ARL4C, EPO, SARS2, WNK1, PTPN4, FUT1, RAG2, CBLL2, HERPUD1, PTPN11, DUSP5, ACSBG1, PIP, ZBTB7A, TRIM22,
SLC22A1, TNFRSF11B, CX3CL1, CCR8, APOBEC3H, ENPEP, VTCN1, LGALS9, BMP1, MARCHF1, ADAMTS1, SLC29A1, STT3A, DLG1, OXER1, LBR, PRRT2, IRF3, EGFR, APOB, HCLS1, RNF130, HLA-A, PRKN, TRIM26,
IL17A, HLA-E, EFS, IFNA13, IL21, CD70, UBE2Z, NAT2, ICAM1, GSK3B, C6orf15, CPOX, FLI1, HDAC1, POLDIP2, LTF, RBM45, IL16, RRP8, KLRC2, CRK, DEFB104B, HAVCR2, IFNLR1, ZNF398,
IL13, CEBPB, APEX1, DIRAS1, MX2, ENTPD1, CD34, GSS, NOS1, F9, OPRM1, MRGPRX4, SYP, MYBPH, CDKN2A, CDC42, HLA-DQB1, SERPINA1, TGFB1, SORBS1, HACD1, TACSTD2, FLNB, KRIT1, CXCR3,
CFP, IL2RB, VSX1, GPI, UVRAG, ANXA6, MAFK, SLC35A2, POLD3, FOS, CD48, CCL5, IGH, CCL3, PRCP, SPR, CFLAR, CD86, CLEC6A, FCGR2B, CMKLR2, GALT, ADRA1A, INTS4, CDK2AP1,
REEP2, CD300LF, SLC35F4, RELA, CHMP4A, S100A1, PSIP1, TSPAN32, NOP53, TK2, HPD, ASIP, GPR151, CALM2, HSPB3, TPPP, CCNT1, MIB1, IL18, GRM5, FLII, KCNIP1, ADIPOQ, DPP4, SULT1A4,
RUMY1, SAMHD1, CREB5, PPP1R13B, HLA-G, CCRL2, NHS, RAD23A, GNL1, CCL21, DHFR, TICAM2, ADRA2B, MRGPRX1, PDCD1, WRN, ACIN1, VIP, APLN, RNF19A, ATG5, DAP, POU5F1, TSPO, TLR3,
SOD1, PPP1CB, NUP98, HFE, CD81, GOLPH3, BTLA, CCR1, ADAMTSL4, CHN1, CCNH, HNF4A, MYH9, CYP2B6, MUC22, RHOF, LCK, MMP2, RBBP4, AIF1, TNPO3, PDXP, PSMB9, SCD5, TP53,
SDK2, IFITM3, PTTG1IP, STX11, TMED7, MICB, BST2, NEDD8, TNFRSF9, ARMC9, NLRC4, UBE2I, SMIM12, GCLC, STAT5B, MAP3K11, PIN1, COX4I1, SATB1, SULT1A3, NFKB2, BRAF, APOL1, ACTG1, SELL,
ABCC10, POR, AKR1B1, CD28, IL1B, RBL2, SLCO1B1, CCHCR1, STAT5A, MASP2, PI3, LAMP3, PARP9, CD46, DNAI7, MBP, PLA2G4A, CHP1, MRGPRX3, CDA, CAV1, IL32, RNPC3, PMP2, CR2,
ASCC2, SPSB1, VHLL, CD74, IL15, MAPK1, EDN3, TMED9, TARBP2, TNFRSF1A, AKIRIN2, THPO, BRD4, SMARCA5, NPC1, REN, MAPK7, MAT1A, LARS2, CILK1, CYP2C9, PDCD6IP, VEGFA, CXCL9, ABCG2,
ARPP21, F3, MBNL2, ANXA2, NFKB1, UGT2B7, RSAD2, UBA1, BRD2, RIT2, EDF1, AIMP2, MUC21, CCR5, MUCL3, CCR2, TRIT1, PSMD10, ARL14, HLA-C, HMGB1, LOC102724971, SUGCT, ENAH, CD14,
HDAC6, RBM8A, GALK1, LST1, POLR3B, C2, SNAP25, CD40, APP, CD300A, IL10, DRC11L, MET, TPPP2, BEST1, STAT3, TNXB, PTEN, PLB1, MAPK11, STAR, MIF, CNTN6, TSBP1, AICDA,
HSPB2, CCR3, KIR2DS2, LPA, BCL2L1, ADRA1D, SLC1A2, ACCS, ZNF197, CDR2, WRAP53, CLIP1, ARC, ABTB2, ITPR1, TIGIT, POLB, CCL3L1, CXCR4, SELPLG, NOTCH4, TXN, LPAR3, SIRT1, SLC7A9,
LOX, NUCLEOLIN, GZMB, IL2RA, SFTA2, SSTR4, VDAC1, FANCL, IL17RB, FBN3, MST1, AGO2, ISG20, GHR, CXCL11, PRKG2, SKP2, TNFRSF8, JUN, IL12B, LGALS1, NUP214, TLR9, ZNF704, TRIM10,
CREBRF, TMED7-TICAM2, PAF1, SLC17A5, FABP1, TMEM230, DDR1, TBX22, OPN1SW, GH1, CCR6, KDR, CRP, HSPA4, NOS2, TNFSF13B, CLIP2, HSPB8, IFI27, GFAP, TM6SF2, SLC22A2, IL5, FOXO3, MTDH,
CXCR6, CPVL, NELFE, RAB39B, USE1, RYR3, COLEC11, CFL1, ABCC4, PMEL, CCL7, IL31, KIR3DL2, PDCD7, TMEM132D, RANBP2, CEL, UBXN1, LNPEP, IL17F, USP14, CAMP, CDK2, TSC1, CASP9,
HSPB1, C3, ODC1, DCTN6, LMNA, BDNF, FAS, LRRC32, DDB1, PLXNA3, CASP1, VDR, PRDM10, ATN1, TNC, PTCRA, RPS6KB1, IL4, PLSCR1, NR1I2, ALB, MUL1, LSAMP, APOL5, HAVCR1,
RNH1, IFNA2, IFNB1, PTH, KLRD1, TFCP2, SERPINA5, HSF4, LAMC2, IGSF21, AHSA1, CLEC4M, PRM3

Gene list: Human Immunodeficiency Virus
Link: https://www.disgenet.org/browser/0/1/0/C0497169
